Organism: Homo sapiens
Source: Human Phenotype Ontology gene annotations

Genes with this phenotype in their diseases (1):
- FLNB (filamin B): Atelosteogenesis type III (ORPHA:56305, occasional)

Phenotype: Epiphyseal stippling of the humerus
The presence of abnormal punctate (speckled, dot-like) calcifications in the humeral epiphysis.
Identifier: HP:0003902
Synonyms: Stippled ossification of the humeral epiphyses
Parent terms: is a Irregular ossification of the humeral epiphyses; is a Epiphyseal stippling
